# PMC10748259__F6

Organism: Homo sapiens
Source: Harmonizome dataset PFOCR Pathway Figure Associations 2024
Set type: pathway
Association: protein-pathway associations extracted from figures in published literature
Measurement: association by literature curation

Molecular mechanisms leading to the detection of viral genome (Pathway Figure Optical Character Recognition, )

Genes (14):
TRAF5, TRAF4, IRF7, CGAS, TRAF3, TLR9, TRAF2, TLR7, IRF3, TLR3, TLR8, TBK1, MAVS, NLRP3

Study: PMC10748259
Link: https://pfocr.wikipathways.org/figures/PMC10748259__F6.html
